Organism: Schizosaccharomyces pombe
Source: Gene Ontology annotations
Aspect: biological process
Evidence codes: IBA biological aspect of ancestor; IEA electronic annotation; ISO sequence orthology

Genes annotated directly (2):
- hdd1 (metal-dependent HD domain-containing phosphohydrolase): involved in, ISO; IEA
- SPOM_SPCC191.05C (nucleoside 2-deoxyribosyltransferase): involved in, IBA

GO term: deoxyribonucleoside monophosphate catabolic process
The chemical reactions and pathways resulting in the breakdown of a deoxyribonucleoside monophosphate, a compound consisting of a nucleobase linked to a deoxyribose sugar esterified with phosphate on the sugar.
Identifier: GO:0009159
Synonyms: deoxyribonucleoside monophosphate breakdown; deoxyribonucleoside monophosphate catabolism; deoxyribonucleoside monophosphate degradation
Parent terms: is a nucleoside monophosphate catabolic process
